GO0006342 chromatin silencing
Homo sapiens, miEAA, miRWalk GO mature

microRNAs (54):
hsa-miR-16-5p hsa-miR-192-5p hsa-miR-9-5p hsa-miR-103a-3p hsa-miR-760 hsa-miR-449a hsa-miR-181a-5p hsa-miR-320a-3p hsa-miR-122-5p hsa-miR-92a-3p hsa-miR-18a-3p hsa-miR-124-3p hsa-miR-92b-3p hsa-miR-1224-3p hsa-miR-199a-5p hsa-miR-331-3p hsa-miR-1229-3p hsa-miR-30c-5p hsa-miR-181c-5p hsa-miR-125b-5p hsa-miR-449b-5p hsa-miR-199a-3p hsa-miR-215-5p hsa-miR-744-5p hsa-let-7c-5p
hsa-miR-138-5p hsa-miR-186-5p hsa-miR-128-3p hsa-miR-106b-5p hsa-miR-212-3p hsa-miR-26b-5p hsa-miR-196b-5p hsa-miR-93-5p hsa-miR-27a-3p hsa-miR-7-5p hsa-miR-335-5p hsa-let-7a-5p hsa-miR-877-5p hsa-miR-155-5p hsa-miR-181b-5p hsa-miR-802 hsa-miR-615-3p hsa-miR-148b-3p hsa-miR-34a-5p hsa-miR-130b-3p hsa-miR-217-5p hsa-miR-425-3p hsa-miR-766-3p hsa-miR-132-3p hsa-miR-195-5p
hsa-miR-15b-5p hsa-miR-19a-3p hsa-miR-222-3p hsa-miR-216a-5p
